Rab GDP-dissociation inhibitor activity
Bos taurus, Gene Ontology annotations

Prevents the dissociation of GDP from the small GTPase Rab, thereby preventing GTP from binding.

Identifier: GO:0005093
Parent terms: is a GDP-dissociation inhibitor activity
Aspect: molecular function
Evidence codes: IBA biological aspect of ancestor; IDA direct assay; IEA electronic annotation; ISS sequence or structural similarity

Genes annotated directly (2):
- GDI1 (GDP dissociation inhibitor 1): enables, IDA PMID:2115118; IEA; ISS; IBA
- GDI2 (GDP dissociation inhibitor 2): enables, IEA; IBA
